StemCell_Appel05_genes
Homo sapiens, GeneSigDB

Table 3. Genes up-regulated by imatinib during dendritic cell differentiation * Gene symbols and names refer to LocusLink (http://www.ncbi.nlm.nih.gov/LocusLink/); whenever possible  symbols approved by the HUGO Gene Nomenclature Committee were used. † RefSeqs are reference sequence standards provided by the National Center for Biotechnology Information

Tissue: Stem Cell
Study organism: Human
Platform: affy_U133A
Source paper: PMID 15756019, Table31

Genes (33):
ACP5, APOC1, APOD, APOE, ASAH1, C5AR1, CD163, CD300A, CD68, CTSA, CTSB, CTSD, CTSH, CTSL, CTSZ, ENG, FUCA1, GBA1, GM2A, GNS, GUSB, HEXA, HEXB, LAMP1, LAMP2,
LILRB3, MSR1, NEU1, OSBPL3, PLD1, PLSCR1, PPARG, RARRES1
